# Hypoplasia of teeth

Organism: Homo sapiens
Source: Enrichr library DisGeNET
Set type: genes associated with a disease
Resource: https://www.disgenet.org

Genes (12):
C12orf57, EDAR, EDARADD, ERCC6, ERCC8, GJA1, IFT43, LMNA, RECQL4, SEC23A, WNT10A, ZMPSTE24
